L-gulonolactone oxidase activity
Rattus norvegicus, Gene Ontology annotations

Catalysis of the reaction: L-gulono-1,4-lactone + O2 = L-xylo-hex-3-ulonolactone + H2O2.

Identifier: GO:0050105
Parent terms: is a oxidoreductase activity, acting on the CH-OH group of donors, oxygen as acceptor
Aspect: molecular function
Evidence codes: IBA biological aspect of ancestor; IDA direct assay; IEA electronic annotation; ISS sequence or structural similarity

Genes annotated directly (1):
- Gulo (gulonolactone (L-) oxidase): enables, IDA PMID:1400508; IEA; ISS; IBA
